Disease: neonatal-onset encephalopathy with rigidity and seizures
Species: Homo sapiens
Database: GenCC gene-disease validity submissions
Identifier: MONDO:0013784

Genes (1):
- BRAT1 (BRCA1 associated ATM activator 1): definitive (autosomal recessive, Ambry Genetics); definitive (autosomal recessive, ClinGen) PMID:22279524 PMID:23035047; strong (autosomal recessive, Labcorp Genetics (formerly Invitae)) PMID:22279524 PMID:23035047; supportive (autosomal recessive, Orphanet) PMID:25500575; 2 more
